Organism: Drosophila melanogaster
Source: FlyBase phenotype annotations (phenotypic class, or the anatomical structure affected)

Genes whose perturbation gives this phenotype (2):
- Dll (Distal-less): Dll<17> (somatic clone) PMID:9303541
- dsh (dishevelled): dsh<1> PMID:8149913

Phenotype: mesothoracic femoral bract
Any bract (FBbt:00005180) that is part of some mesothoracic femur (FBbt:00004689).
Identifier: FBbt:00004379
Parent terms: is a bract; part of mesothoracic femur
